Organism: Xenopus tropicalis
Source: Gene Ontology annotations
Aspect: biological process
Evidence codes: IBA biological aspect of ancestor; IEA electronic annotation; IEP expression pattern; ISS sequence or structural similarity

Genes annotated directly (6):
- sox5 (SRY-box 5): acts upstream of or within, ISS
- ctdspl2 (CTD small phosphatase like 2): acts upstream of or within, ISS
- sox6 (SRY-box 6): acts upstream of or within, ISS
- paip2b (poly(A) binding protein interacting protein 2B): involved in, IBA
- sox9 (SRY-box 9): acts upstream of or within, IEP PMID:18692165; ISS
- col11a2 (collagen type XI alpha 2): involved in, IBA

Genes annotated directly: acts upstream of or within, IEA (7):
- ddrgk1 (DDRGK domain containing 1)
- nog (noggin)
- nog2 (noggin 2)
- nog4 (noggin 4)
- snorc (secondary ossification center associated regulator of chondrocyte maturation)
- sulf1 (sulfatase 1)
- sulf2 (sulfatase 2)

Further genes annotated to more specific terms (11):
- bmpr1b (bone morphogenetic protein receptor type 1B)
- ccn3 (cellular communication network factor 3)
- epyc (epiphycan)
- mustn1 (musculoskeletal, embryonic nuclear protein 1)
- ogn (osteoglycin)
- optc (opticin)
- otor (otoraplin)
- runx1 (RUNX family transcription factor 1)
- runx2 (RUNX family transcription factor 2)
- runx3 (RUNX family transcription factor 3)
- tsku (tsukushi, small leucine rich proteoglycan)

GO term: cartilage development
The process whose specific outcome is the progression of a cartilage element over time, from its formation to the mature structure. Cartilage elements are skeletal elements that consist of connective tissue dominated by extracellular matrix containing collagen type II and large amounts of proteoglycan, particularly chondroitin sulfate.
Identifier: GO:0051216
Synonyms: cartilage biogenesis; cartilage biosynthesis; cartilage element development; cartilage formation; cartilage organ development; chondrogenesis
Parent terms: is a animal organ development; part of skeletal system development; part of connective tissue development
Child terms with annotated genes: cartilage condensation (3); chondrocyte differentiation (13); cartilage development involved in endochondral bone morphogenesis (3); articular cartilage development (3)
